Organism: Mus musculus (genes given as human orthologs)
Source: Harmonizome dataset MPO Gene-Phenotype Associations
Set type: phenotype
Association: gene-phenotype associations from phenotyping studies of knockout mice
Measurement: association by various assays depending on phenotype

Genes (8):
CDKN2C, SPTBN1, TSC1, TSC2, FLCN, NF2, PKD1, DKC1

Set: increased kidney tumor incidence
greater than the expected number of tumors originating in the kidney in a given population in a given time period (Mammalian Phenotype Ontology, MP_0010294)
Link: http://www.informatics.jax.org/searches/Phat.cgi?id=MP:0010294
